# production of molecular mediator involved in inflammatory response

Organism: Mus musculus
Source: Gene Ontology annotations
Aspect: biological process
Evidence codes: IDA direct assay; IEA electronic annotation; IMP mutant phenotype; ISO sequence orthology; ISS sequence or structural similarity

The synthesis or release of any molecular mediator of the inflammatory response following an inflammatory stimulus, resulting in an increase in its intracellular or extracellular levels.

Genes annotated directly (7):
- Adam17 (a disintegrin and metallopeptidase domain 17): involved in, IDA PMID:20610799
- Cd83 (CD83 antigen): involved in, IMP PMID:36875129
- Chia1 (chitinase, acidic 1): involved in, ISS; ISO
- Il4ra (interleukin 4 receptor, alpha): involved in, IEA
- Pbxip1 (pre B cell leukemia transcription factor interacting protein 1): acts upstream of or within, IMP (has input Tnf) PMID:30659184; IMP (has input Mmp13) PMID:30659184; IMP (has input Adamts5) PMID:30659184; IMP (has input Il1a) PMID:30659184; 1 more
- Pla2g10 (phospholipase A2, group X): acts upstream of or within, IDA (has input omega-3 fatty acid) PMID:26828067; IMP (has input omega-3 fatty acid) PMID:26828067
- Pla2g3 (phospholipase A2, group III): acts upstream of or within, IMP PMID:28947740

Genes annotated directly: involved in, ISO (4):
Chil3, Chil4, Chil5, Chil6

Further genes annotated to more specific terms (21):
Ighe, Prdx2, Fads2, Lyn, Ephx2, Lipa, P2rx1, Tlr4, Slc18a2, Adora3, Slc7a2, Rab44, Syk, Btk, Fcer1g, Ywhaz, Snap23, Alox5ap, Cd300a, Camp, Alox5

Identifier: GO:0002532
Parent terms: is a multicellular organismal process; part of inflammatory response
Child terms with annotated genes: histamine production involved in inflammatory response (8); serotonin production involved in inflammatory response (5); respiratory burst involved in inflammatory response (2); nitric oxide production involved in inflammatory response (2); arachidonate metabolite production involved in inflammatory response (5)
